Organism: Aspergillus nidulans FGSC A4
Source: Gene Ontology annotations
Aspect: biological process
Evidence codes: IBA biological aspect of ancestor

Genes annotated directly (1):
- ANIA_04010 (ADP-ribosylglycohydrolase family protein): involved in, IBA

Further genes annotated to more specific terms (6):
ANIA_00785 ANIA_01131 ANIA_06045 sod2 sodA trr1

GO term: cellular response to superoxide
Any process that results in a change in state or activity of a cell (in terms of movement, secretion, enzyme production, gene expression, etc.) as a result of a superoxide stimulus. Superoxide is the anion, oxygen-, formed by addition of one electron to dioxygen (O2) or any compound containing the superoxide anion.
Identifier: GO:0071451
Parent terms: is a response to superoxide; is a cellular response to oxygen radical
Child terms with annotated genes: removal of superoxide radicals (6)
